Organism: Canis lupus familiaris
Source: Gene Ontology annotations
Aspect: biological process
Evidence codes: IEA electronic annotation

Genes annotated directly (1):
- PINK1 (PTEN induced kinase 1): involved in, IEA

GO term: negative regulation of mitochondrial fission
Any process that decreases the rate, frequency or extent of mitochondrial fission. Mitochondrial fission is the division of a mitochondrion within a cell to form two or more separate mitochondrial compartments.
Identifier: GO:0090258
Synonyms: negative regulation of mitochondrial division
Parent terms: is a negative regulation of organelle organization; is a negative regulation of developmental process; is a regulation of mitochondrial fission
Regulates: negatively regulates mitochondrial fission
